Gene set: Idiopathic alveolar hypoventilation syndrome
Species: Homo sapiens
Database: Enrichr library Rare Diseases AutoRIF Gene Lists
Set type: genes associated with a disease
Resource: https://amp.pharm.mssm.edu/geneshot/

Genes (20):
- IDE (insulin degrading enzyme)
- TUB (TUB bipartite transcription factor)
- KY (kyphoscoliosis peptidase)
- BCR (BCR activator of RhoGEF and GTPase)
- TNF (tumor necrosis factor)
- SARS1 (seryl-tRNA synthetase 1)
- TARS1 (threonyl-tRNA synthetase 1)
- COPA (coat protein complex I subunit alpha)
- CAST (calpastatin)
- REN (renin)
- TNC (tenascin C)
- GNPTAB (N-acetylglucosamine-1-phosphate transferase subunits alpha and beta)
- KL (klotho)
- MPO (myeloperoxidase)
- AGA (aspartylglucosaminidase)
- G6PD (glucose-6-phosphate dehydrogenase)
- POMC (proopiomelanocortin)
- CD4 (CD4 molecule)
- C3 (complement C3)
- CRP (C-reactive protein)
